# HLA-F-AS1 (HLA-F antisense RNA 1)

Organism: Homo sapiens
Source: LncTarD

Positively regulated targets (1):
- PFN1 (profilin 1): Colorectal cancer, ceRNA(miR-330-3p), cell proliferation(+);cell invasion(+);cell migration(+);cell injury(-); PMID 31863778
